Organism: Homo sapiens
Source: Probes & Drugs

Targets (7):
- SLC6A2 (solute carrier family 6 member 2): biochemical pActivity 6.08
- SLC6A4 (solute carrier family 6 member 4): biochemical pActivity 5.96
- ADRA1A (adrenoceptor alpha 1A): biochemical pActivity 8.1
- ADRA2A (adrenoceptor alpha 2A): biochemical pActivity 7.2
- HRH1 (histamine receptor H1): biochemical pActivity 7.55
- HTR1A (5-hydroxytryptamine receptor 1A): biochemical pActivity 7.25
- HTR2A (5-hydroxytryptamine receptor 2A): biochemical pActivity 8.14

Compound: Hydroxynefazodone
